# PMC10552782__F2

Organism: Homo sapiens
Source: Harmonizome dataset PFOCR Pathway Figure Associations 2024
Set type: pathway
Association: protein-pathway associations extracted from figures in published literature
Measurement: association by literature curation

Regulatory Mechanism of Iguratimod on Signaling Pathway (IFN, interferon; TNF, Tumor necrosis factor; IL, Interleukin; Th, helper T cells; Treg, Regulatory T cells) (Pathway Figure Optical Character Recognition, )

Genes (7):
- CD4 (CD4 molecule)
- DLX5 (distal-less homeobox 5)
- EGR1 (early growth response 1)
- IFNG (interferon gamma)
- IL6 (interleukin 6)
- JUN (Jun proto-oncogene, AP-1 transcription factor subunit)
- TNF (tumor necrosis factor)

Study: PMC10552782
Link: https://pfocr.wikipathways.org/figures/PMC10552782__F2.html
